Organism: Homo sapiens
Source: DGIdb

Targets (11):
- GRIN1 (glutamate ionotropic receptor NMDA type subunit 1): agonist; GuideToPharmacology
- GRIN2A (glutamate ionotropic receptor NMDA type subunit 2A): agonist; GuideToPharmacology
- GRIN2B (glutamate ionotropic receptor NMDA type subunit 2B): agonist; GuideToPharmacology
- GRIN2C (glutamate ionotropic receptor NMDA type subunit 2C): agonist; GuideToPharmacology
- GRIN2D (glutamate ionotropic receptor NMDA type subunit 2D): agonist; GuideToPharmacology
- SLC1A1 (solute carrier family 1 member 1): GuideToPharmacology
- SLC1A2 (solute carrier family 1 member 2): GuideToPharmacology
- SLC1A3 (solute carrier family 1 member 3): GuideToPharmacology
- SLC1A6 (solute carrier family 1 member 6): GuideToPharmacology
- SLC1A7 (solute carrier family 1 member 7): GuideToPharmacology
- TSHR (thyroid stimulating hormone receptor): DTC

Compound: [3H]D-ASPARTIC ACID
